Organism: Drosophila melanogaster
Source: FlyEnrichr library GO Biological Process 2018
Set type: genes annotated to a Gene Ontology biological process

Genes (14):
Marcal1 rad50 Rhau mle Fancm Blm Pif1 Rtel1 RecQ4 CG11403 nbs Suv3 Ddx1 RecQ5

Set: DNA geometric change (GO:0032392)
